# TG(20:1(11Z)/20:3(5Z,8Z,11Z)/20:5(5Z,8Z,11Z,14Z,17Z))

Organism: Homo sapiens
Source: Harmonizome dataset HMDB Metabolites of Enzymes
Set type: metabolite
Association: protein-metabolite associations by manual literature curation
Measurement: association by literature curation

Genes (34):
- MOGAT1 (monoacylglycerol O-acyltransferase 1)
- LIPG (lipase G, endothelial type)
- APOE (apolipoprotein E)
- DGAT2 (diacylglycerol O-acyltransferase 2)
- CEL (carboxyl ester lipase)
- PNPLA3 (patatin like domain 3, 1-acylglycerol-3-phosphate O-acyltransferase)
- MGLL (monoglyceride lipase)
- APOA4 (apolipoprotein A4)
- SLC27A1 (solute carrier family 27 member 1)
- PNPLA4 (patatin like domain 4, phospholipase and triacylglycerol lipase)
- CD36 (CD36 molecule (CD36 blood group))
- PNLIPRP2 (pancreatic lipase related protein 2 (gene/pseudogene))
- LIPA (lipase A, lysosomal acid type)
- P4HB (prolyl 4-hydroxylase subunit beta)
- LPL (lipoprotein lipase)
- CETP (cholesteryl ester transfer protein)
- LIPC (lipase C, hepatic type)
- CPT1B (carnitine palmitoyltransferase 1B)
- CPT2 (carnitine palmitoyltransferase 2)
- APOA1 (apolipoprotein A1)
- APOC3 (apolipoprotein C3)
- LIPE (lipase E, hormone sensitive type)
- CES1 (carboxylesterase 1)
- PNLIP (pancreatic lipase)
- APOB (apolipoprotein B)
- MTTP (microsomal triglyceride transfer protein)
- MOGAT2 (monoacylglycerol O-acyltransferase 2)
- PLB1 (phospholipase B1)
- MOGAT3 (monoacylglycerol O-acyltransferase 3)
- APOA5 (apolipoprotein A5)
- DGAT1 (diacylglycerol O-acyltransferase 1)
- PNLIPRP1 (pancreatic lipase related protein 1)
- LIPF (lipase F, gastric type)
- CPT1A (carnitine palmitoyltransferase 1A)

Link: http://www.hmdb.ca/metabolites/HMDB50543
